microRNA set: response to superoxide
Species: Homo sapiens
Database: miEAA, miRPathDB GO Biological process mature

microRNAs (3):
hsa-miR-490-5p, hsa-miR-203a-3p, hsa-miR-153-3p
